Organism: Mus musculus
Source: CellMarker 2.0
Tissue: Cardiac neural crest
Condition: normal

Marker genes (2):
- Cxcl12 (C-X-C motif chemokine ligand 12): experiment (PMID 34569705)
- Myh11 (myosin, heavy polypeptide 11, smooth muscle): experiment (PMID 34569705)

Cell type: Vascular smooth muscle cell(VSMC), Cardiac neural crest
Cell Ontology: CL:0000359
Papers: Single-cell transcriptomic landscape of cardiac neural crest cell derivatives during development. EMBO reports 2021 (PMID 34569705)
